X chromosome trisomy Xq
Homo sapiens, Enrichr library Rare Diseases AutoRIF Gene Lists

Set type: genes associated with a disease
Resource: https://amp.pharm.mssm.edu/geneshot/

Genes (21):
- ARHGEF1 (Rho guanine nucleotide exchange factor 1)
- ARHGEF6 (Rac/Cdc42 guanine nucleotide exchange factor 6)
- EFNB1 (ephrin B1)
- ETV6 (ETS variant transcription factor 6)
- GPC3 (glypican 3)
- HPRT1 (hypoxanthine phosphoribosyltransferase 1)
- MECP2 (methyl-CpG binding protein 2)
- NPAS4 (neuronal PAS domain protein 4)
- NXF2 (nuclear RNA export factor 2)
- NXF3 (nuclear RNA export factor 3)
- NXF5 (nuclear RNA export factor 5)
- OPHN1 (oligophrenin 1)
- PGRMC1 (progesterone receptor membrane component 1)
- PHF6 (PHD finger protein 6)
- PJA1 (praja ring finger ubiquitin ligase 1)
- PLP1 (proteolipid protein 1)
- RHO (rhodopsin)
- RUNX1 (RUNX family transcription factor 1)
- SLC9A6 (solute carrier family 9 member A6)
- STARD8 (StAR related lipid transfer domain containing 8)
- YIPF6 (Yip1 domain family member 6)
